Organism: Sus scrofa
Source: miEAA, miRBase Seed family mature

microRNAs (1):
- ssc-miR-1277

microRNA set: ACGUAGA
